Transcription factor: ZNF33A (zinc finger protein 33A)
Species: Homo sapiens
Database: TransmiR v3, ChIP-seq

Level 1: binding at a predicted promoter (4):
hsa-mir-7-3 hsa-mir-4793 hsa-mir-4485 hsa-mir-12136
